GO term: commissural neuron axon guidance
Species: Caenorhabditis elegans
Database: Gene Ontology annotations
Description: The process in which the migration of an axon growth cone of a commissural neuron is directed to its target in the brain in response to a combination of attractive and repulsive cues.
Identifier: GO:0071679
Synonyms: commissural neuron axon pathfinding
Parent terms: is a axon guidance
Aspect: biological process
Evidence codes: IGI genetic interaction; IMP mutant phenotype

Genes annotated directly (2):
- src-1 (Tyrosine protein-kinase src-1): involved in, IGI with unc-5 PMID:16024786
- unc-5 (Netrin receptor unc-5): involved in, IGI with src-1 PMID:16024786; IMP PMID:16024786
